Organism: Homo sapiens
Source: DSigDB
Evidence: kinase inhibitor profiling, GSK panel

Targets (5):
- CSF1R (colony stimulating factor 1 receptor): 8.26% of control activity at 1uM
- FLT1 (fms related receptor tyrosine kinase 1): 6.03% of control activity at 1uM
- FLT4 (fms related receptor tyrosine kinase 4): 6.25% of control activity at 1uM
- KIT (KIT proto-oncogene, receptor tyrosine kinase): 7.36% of control activity at 0.1uM; 1.95% of control activity at 1uM
- PDGFRA (platelet derived growth factor receptor alpha): 13.51% of control activity at 1uM; 3.54% of control activity at 1uM; 7.55% of control activity at 1uM

Compound: GW771127A
